Transcription factor: ZNF136 (zinc finger protein 136)
Species: Homo sapiens
Database: ChEA3 tissue library, cervix
Content: genes co-expressed with the factor in samples of this tissue

Co-expressed genes (300):
RPS23P8, FLG2, RP11-323I15.2, RPL36AP41, CYP7A1, EFCAB10, RPS15AP12, RP11-214O14.1, CD207, RP13-926M18.1, PSMB3P2, RPL11P5, RPL6P12, SPATA31A7, AC006539.2, RPL3P8, CCL19, PKIB, SAMSN1, IL10, RP11-12A2.1, CD1E, ZNF157, MMP12, RP11-8J23.1,
APOF, TFF2, RP11-313E4.1, RP11-6C10.1, ASGR2, RP11-458I7.1, RP3-340H11.2, MMP10, GALNT17, AGBL4, RP11-1396O13.2, PDCL3, STXBP3, RPL6P30, SNAP23, AC020983.5, CTD-2311A18.1, TAX1BP1, LMNTD1, HACD4, THAP1, MTND2P12, BIRC3, RP11-124D2.7, HYAL4,
ATP6V1C2, N4BP2L1, RPL21P4, GLIPR1, TPK1, ANKRD7, KIAA1586, GRM7, TMEM71, GPAT3, PLSCR1, RP2, F13A1, RP1-181J22.1, GPR132, RPL3P4, UBE2W, BORCS7, CEP135, MS4A7, IFNGR1, SLC16A10, PRR27, MTM1, TRPM6,
RP1-273G13.1, IFT25, CCL20, EREG, PLAUR, CD53, HLA-DRA, OR13I1P, FGFR1OP2, SLC6A4, CD300C, CCNH, STAT4, TMEM273, SLC31A2, FBXO36, RPL21P11, SH2D1A, VWC2, RP11-346C16.4, LIPT1, RP11-691N7.6, GTF2H5, RPL21P39, COXFA4L3,
BATF, MOSPD2, SLC4A8, CTC-539A10.7, CYRIA, RGS1, ELMOD1, VPS29, RP4-765C7.2, RPL6P21, OLR1, CLEC12A, SDS, CYTIP, MPHOSPH6, IL2RA, LAMTOR3, PTCHD1, IL23A, RGS2, RPL3P7, CTC-338M12.13, NAT1, GK, HOPX,
APOBEC3A, NR1I3, MMP19, AC105342.1, OSTF1, TMSB4X, DAPP1, C9orf72, CD58, CALCRL, AC016712.2, PIK3R5, RP11-7D5.2, GPR183, RP11-1072C15.1, GVINP1, SPINK9, HLA-DMB, WBP4, ALG5, ARL14EP, RUBCNL, RGS10, LYZ, SDCBP,
RPL6P2, CREM, ARSK, NLRP8, RP11-165H4.2, GRK7, CLEC4E, RP11-382D8.5, TSPAN2, C1GALT1C1, RPS7P10, RP11-57G10.1, PYHIN1, CTB-167G5.6, TBC1D30, CIMIP5, P2RY14, RGN, FAM193A, NLRP3, GHR, MRC1, CMTM7, EVI2A, KLHL28,
RPL3P12, CCDC82, SHOC2, C5orf58, CTSS, RP11-203F10.6, FCAR, CD86, SELENOK, SLC9A4, RPL6P25, MINAR2, DPH3, CAPZA2, CLVS1, RP11-190C22.1, TNFAIP6, PPP1R17, CLIC2, COQ10B, CARD16, LITAF, ENTPD1, CPPED1, COMMD6,
STMP1, USP15, ITSN2, TLE4, IRAK4, CTLA4, ARFGAP3, DYNLT1, CASP1, RCBTB2, CD1C, VPS26A, TSNAX, SRGN, RP11-365F18.3, SHLD2P1, SCAPER, NPC2, PEX2, KBTBD3, TBK1, RP11-708L7.7, CSF1R, CNGA1, SERPINA1,
SERPINB9, NAMPTP1, CD69, STK17B, TET2, TRIP11, VNN1, ZNF665, FTLP2, CRLF2, RASGRP4, RPP30, C4orf33, SPIB, RPS3AP25, RNFT1, AC104634.3, LMBRD1, CA13, MEFV, EAPP, ACKR2, FCGR2B, GNG10, SFT2D1,
RP11-58A11.2, RPS3AP49, MS4A6A, P2RY10, DSE, SIDT1, FDXACB1, CXCL13, RP11-365H23.1, RPL7P50, ZNF277, FPR3, ASAH1, TMEM52B, CD48, TPMT, RP11-592N21.1, DERL2, RSU1, AC017079.4, BLTP3B, ENTHD1, USP16, ST6GALNAC3, HAVCR2,
GTF2F2, EVI2B, ACSL1, RPL3P3, NRBF2, TMEM50B, RPL10P5, HLA-DPB1, PHACTR3, ARID4B, CWF19L2, ZNF708, PNPLA8, ETFRF1, RP11-259F16.3, CPVL, GAPDHP72, PTPRC, MS4A1, RPS12P23, PIGF, ZNF33A, LYL1, HMGB1P41, SCP2
